Disease: X-Linked Intellectual Developmental Disorder 110
Species: Homo sapiens
Database: Rat Genome Database disease ontology annotations
Description: A disease characterized by moderately to severely impaired intellectual development. Caused by a hemizygous mutation in the FGF13 gene on chromosome Xq26.
Identifier: DOID:9005113
Synonyms: XLID110
Parent terms: is a syndromic X-linked intellectual disability
Evidence codes: IAGP association of genotype and phenotype

Genes annotated directly (1):
- FGF13 (fibroblast growth factor 13): IAGP from OMIM; IAGP from ClinVar PMID:34184986
